Muscular Dystrophy, Emery-Dreifuss
Homo sapiens, DisGeNET, all sources

UMLS: C0410189
Class: Disease or Syndrome

Score 0.3 or more (6):
- SYNE1 (spectrin repeat containing nuclear envelope protein 1)
- LMNA (lamin A/C)
- SYNE2 (spectrin repeat containing nuclear envelope protein 2)
- EMD (emerin)
- FHL1 (four and a half LIM domains 1)
- TMEM43 (transmembrane protein 43)

Score 0.1 to 0.3 (1):
- ZMPSTE24 (zinc metallopeptidase STE24)

Score below 0.1, mostly text-mined (37):
GCY, COX8A, LMO7, OPN1MW, TMEM201, OPN1MW2, OPN1MW3, AKT1, BRCA1, CAPN3, ADGRE1, F9, FLNA, FLNB, FLNC, G6PD, GOLGB1, ISL1, AFDN, SREBF1, ST14, TGFB2, TIMP1, TIMP2, TIMP3,
BCLAF1, HECW1, SUN1, LEMD3, SUN2, ANKRD2, EIF3K, HECW2, LMNB2, YTHDC1, CIMAP2, LEMD2
